Organism: Homo sapiens
Source: Probes & Drugs

Targets (25):
- ALDH1A1 (aldehyde dehydrogenase 1 family member A1): biochemical pActivity 4.95
- ALOX15 (arachidonate 15-lipoxygenase): biochemical pActivity 4.6
- AMPC: biochemical pActivity 5.25
- BLM (BLM RecQ like helicase): biochemical pActivity 4.8
- CASP1 (caspase 1): biochemical pActivity 4.8
- CASP7 (caspase 7): biochemical pActivity 4.8
- FBXO3 (F-box protein 3): biochemical pActivity 5.5
- FFP: biochemical pActivity 4.85
- HPGD (15-hydroxyprostaglandin dehydrogenase): biochemical pActivity 4.5
- HSD17B10 (hydroxysteroid 17-beta dehydrogenase 10): biochemical pActivity 4.8
- KDM4E (lysine demethylase 4E): biochemical pActivity 4.55
- KMT2A (lysine methyltransferase 2A): biochemical pActivity 4.9
- L3MBTL1 (L3MBTL histone methyl-lysine binding protein 1): biochemical pActivity 4.5
- LEF: biochemical pActivity 4.6
- MAPT (microtubule associated protein tau): biochemical pActivity 4.55
- MEN1 (menin 1): biochemical pActivity 4.9
- MEX-5: biochemical pActivity 4.92
- PKM (pyruvate kinase M1/2): biochemical pActivity 4.6
- POLB (DNA polymerase beta): biochemical pActivity 4.75
- POS-1: biochemical pActivity 4.67
- PTPN7 (protein tyrosine phosphatase non-receptor type 7): biochemical pActivity 4.91
- RECQL (RecQ like helicase): biochemical pActivity 4.4
- TDP1 (tyrosyl-DNA phosphodiesterase 1): biochemical pActivity 4.8
- TGR: biochemical pActivity 5.45
- TSHR (thyroid stimulating hormone receptor): biochemical pActivity 5.5

Compound: AY-20590
